# STK38L (serine/threonine kinase 38 like)

Organism: Homo sapiens
Source: PTMsigDB
Category: kinase substrate sites from in vitro kinase-to-phosphosite screens

Substrates and sites (22):
- ANXA1 (annexin A1): S173
- CNBP (CCHC-type zinc finger nucleic acid binding protein): S40
- CNOT2 (CCR4-NOT transcription complex subunit 2): S242
- HDGF (heparin binding growth factor): S83
- HDGFL2 (HDGF like 2): S395
- HNRNPU (heterogeneous nuclear ribonucleoprotein U): S780
- HSPB1 (heat shock protein family B (small) member 1): S83; S15
- KPNA2 (karyopherin subunit alpha 2): S55
- MOB1B (MOB kinase activator 1B): S23
- NDRG1 (N-myc downstream regulated 1): S251
- NME1 (NME/NM23 nucleoside diphosphate kinase 1): S120
- NOLC1 (nucleolar and coiled-body phosphoprotein 1): S687
- PEBP1 (phosphatidylethanolamine binding protein 1): S54
- PI4K2A (phosphatidylinositol 4-kinase type 2 alpha): S462
- PIH1D1 (PIH1 domain containing 1): S173
- PKM (pyruvate kinase M1/2): S346
- RPS27A (ribosomal protein S27a): S57
- RPS28 (ribosomal protein S28): S23
- SERBP1 (SERPINE1 mRNA binding protein 1): S199; S202; S205
- TARS1 (threonyl-tRNA synthetase 1): S39
- YAP1 (Yes1 associated transcriptional regulator): S109
- ZNF593 (zinc finger protein 593): S98
